# LOXIMVI

Organism: Homo sapiens
Source: Harmonizome dataset COSMIC Cell Line Gene CNV Profiles
Set type: cell line
Association: gene-cell line associations by copy number variation of gene across cell lines
Measurement: copy number variation by microarray

Human melanoma cell line. (BRENDA Tissue and Enzyme Source Ontology, BTO_0004151)

Low copy number (12):
- C1GALT1C1 (C1GALT1 specific chaperone 1)
- MCTS1 (MCTS1 re-initiation and release factor)
- SH2D1A (SH2 domain containing 1A)
- TENM1 (teneurin transmembrane protein 1)
- STAG2 (STAG2 cohesin complex component)
- PLXNB2 (plexin B2)
- DENND6B (DENN domain containing 6B)
- PPP6R2 (protein phosphatase 6 regulatory subunit 2)
- ESPNP (espin pseudogene)
- SIGLEC14 (sialic acid binding Ig like lectin 14)
- DMD (dystrophin)
- STS (steroid sulfatase)
